Gene set: MP_OMPHALOCELE
Species: Mus musculus
Database: MSigDB 2026.2.Mm, Mammalian Phenotype Ontology
Description: protrusion of abdominal viscera at the base of the umbilical cord, with a covering membranous sac of peritoneum-amnion, that is caused by a severe body wall defect
Exact source: MP:0003052

Members (54):
- Ahdc1 (AT hook, DNA binding motif, containing 1)
- Aip (aryl-hydrocarbon receptor-interacting protein)
- Alx4 (aristaless-like homeobox 4)
- Arhgap35 (Rho GTPase activating protein 35)
- Atxn1l (ataxin 1-like)
- Bmp4 (bone morphogenetic protein 4)
- Cald1 (caldesmon 1)
- Calr (calreticulin)
- Carm1 (coactivator-associated arginine methyltransferase 1)
- Ccp110 (centriolar coiled coil protein 110)
- Cdkn1c (cyclin dependent kinase inhibitor 1C)
- Chuk (conserved helix-loop-helix ubiquitous kinase)
- Efnb1 (ephrin B1)
- Fendrr (Foxf1 adjacent non-coding developmental regulatory RNA)
- Flna (filamin, alpha)
- Gdf11 (growth differentiation factor 11)
- Gldc (glycine decarboxylase)
- Gli3 (GLI-Kruppel family member GLI3)
- Ift140 (intraflagellar transport 140)
- Ift25 (intraflagellar transport 25)
- Ift27 (intraflagellar transport 27)
- Igf2 (insulin-like growth factor 2)
- Lpar4 (lysophosphatidic acid receptor 4)
- Lrp1 (low density lipoprotein receptor-related protein 1)
- Lrp2 (low density lipoprotein receptor-related protein 2)
- Luzp1 (leucine zipper protein 1)
- Mab21l2 (mab-21-like 2)
- Map3k4 (mitogen-activated protein kinase kinase kinase 4)
- Marcks (myristoylated alanine rich protein kinase C substrate)
- Megf8 (multiple EGF-like-domains 8)
- Mks1 (MKS transition zone complex subunit 1)
- Myh10 (myosin, heavy polypeptide 10, non-muscle)
- Nat8f5 (N-acetyltransferase 8 (GCN5-related) family member 5)
- Ndst1 (N-deacetylase/N-sulfotransferase (heparan glucosaminyl) 1)
- Nuak1 (NUAK family, SNF1-like kinase, 1)
- Pcsk5 (proprotein convertase subtilisin/kexin type 5)
- Pitx2 (paired-like homeodomain transcription factor 2)
- Podxl (podocalyxin-like)
- Psen1 (presenilin 1)
- Ptch1 (patched 1)
- Ptk7 (PTK7 protein tyrosine kinase 7)
- Rock1 (Rho-associated coiled-coil containing protein kinase 1)
- Rpl38 (ribosomal protein L38)
- Runx1t1 (RUNX1 translocation partner 1)
- Ryr1 (ryanodine receptor 1, skeletal muscle)
- Sec24b (SEC24 homolog B, COPII coat complex component)
- Slc12a5 (solute carrier family 12, member 5)
- Slc32a1 (solute carrier family 32 (GABA vesicular transporter), member 1)
- Sox11 (SRY (sex determining region Y)-box 11)
- Specc1l (sperm antigen with calponin homology and coiled-coil domains 1-like)
- Tmem216 (transmembrane protein 216)
- Trip11 (thyroid hormone receptor interactor 11)
- Txndc15 (thioredoxin domain containing 15)
- Vangl2 (VANGL planar cell polarity 2)
